Gxylt1
Mus musculus, miEAA, miRTarBase mature

microRNAs (13):
mmu-miR-377-3p mmu-miR-466h-3p mmu-miR-466o-3p mmu-miR-466m-3p mmu-miR-329-3p mmu-miR-466f-3p mmu-miR-466i-3p mmu-miR-362-3p mmu-miR-505-3p mmu-let-7b-5p mmu-miR-17-5p mmu-miR-362-5p mmu-miR-149-5p
